# perinuclear region of cytoplasm

Organism: Mus musculus
Source: Gene Ontology annotations
Aspect: cellular component
Evidence codes: IBA biological aspect of ancestor; IDA direct assay; IEA electronic annotation; IGI genetic interaction; IMP mutant phenotype; IPI physical interaction; ISO sequence orthology; ISS sequence or structural similarity

Cytoplasm situated near, or occurring around, the nucleus.

Genes annotated directly (203):
- Actn4 (actinin alpha 4): located in, IDA PMID:33228246; IEA; ISO
- Adgrv1: located in, IDA PMID:21212183
- Adipoq: located in, ISS
- Akap4: located in, IDA PMID:17923693
- Akap6: located in, IDA (part of cardiac ventricle) PMID:11590243; ISO; IEA
- Alox12b: is active in, IBA | located in, IDA PMID:9837935; IEA; ISO
- Ank2: located in, IDA (part of cardiac muscle cell; part of heart) PMID:20489164
- Anp32a: is active in, IBA | located in, ISS; ISO
- Anxa6: located in, IDA PMID:15078881
- Ap1g1: located in, IDA PMID:10444069; IEA
- Apc: located in, ISO PMID:18076571
- App: located in, IDA (part of neuron; part of future midbrain floor plate) PMID:8207383; IDA (part of neuron; part of future hindbrain) PMID:8207383; IDA (part of neuron; part of neural tube floor plate) PMID:8207383; IDA (part of neuron; part of future midbrain lateral wall) PMID:8207383; 2 more
- Aqp2: located in, IDA (part of renal principal cell; part of collecting duct) PMID:27402760
- Armh3 (armadillo-like helical domain containing 3): is active in, IDA PMID:36921576
- Aspscr1: located in, IDA PMID:14562105
- Atg7: located in, IDA PMID:14627652
- Atp2a1: located in, ISS
- Atp2c2: located in, IDA PMID:23840669
- Atp6v0a1: located in, IDA PMID:19549681
- Atp6v0a2: located in, IDA PMID:19549681
- Atp7b: colocalizes with, IEA; ISO | located in, ISO
- Atxn2: located in, IDA (part of CNS neuron (sensu Vertebrata); part of cerebral cortex) PMID:11471052; IDA (part of CNS neuron (sensu Vertebrata); part of brainstem) PMID:11471052; IDA (part of CNS neuron (sensu Vertebrata); part of hippocampus CA3) PMID:11471052; IDA (part of Purkinje cell; part of cerebellum) PMID:11471052; 3 more
- Bag5: located in, IEA; ISO; ISS PMID:15603737
- Bdnf: located in, IDA PMID:22209827
- Cav1: is active in, IBA | located in, IDA PMID:8552590; ISO; IEA
- Cav2: is active in, IBA | located in, IEA; ISO; ISS PMID:18081315
- Ccdc38: located in, IDA (part of spermatocyte) PMID:35587122; IDA (part of spermatid) PMID:35587122; IEA
- Ccdc42: located in, IDA PMID:31475146; IEA
- Ccnt2: located in, IDA PMID:23060074; IEA
- Cerkl (ceramide kinase-like): located in, IDA (part of photoreceptor cell) PMID:21151604
- Cert1: colocalizes with, ISO
- Chodl: located in, IEA; ISO; ISS PMID:12079284
- Cisd2: located in, ISO PMID:17376863
- Cmya5: located in, ISS; IEA
- Cntrl: located in, IDA PMID:8982254
- Cobl: is active in, IBA | located in, IDA PMID:21725280
- Cripto: located in, IDA PMID:8588926
- Ctnnb1: located in, ISS; ISO; IEA
- Cul7: located in, ISS (part of cerebellar granule cell); IEA; ISO
- Cyfip1: located in, IDA PMID:11438699; IEA
- Daam1: located in, IDA PMID:37189369
- Dab1: located in, IGI with Pafah1b1 PMID:14578885
- Dcps: located in, IPI PMID:16001405; IEA; ISO
- Ddx4: located in, IDA (part of spermatid) PMID:10781947; IDA PMID:21991325; IEA; ISO
- Depdc5: located in, IDA PMID:23542697; IEA
- Dgat2: located in, IDA PMID:19049983; IEA
- Dgki (diacylglycerol kinase, iota): located in, IDA PMID:15894621
- Dmtn: located in, IDA PMID:18505823; IEA
- Dph1: is active in, IDA PMID:18765564; ISO PMID:31566424
- Dph2: is active in, IDA PMID:18765564; ISO PMID:31566424
- Dph3: is active in, ISO PMID:31566424
- Dst: located in, IDA PMID:16289082
- Egfr: located in, IDA PMID:20208556; IEA; ISO
- Ehd1: is active in, IBA | located in, IDA (part of cardiac muscle cell; part of heart) PMID:20489164; IEA
- Ehd2: is active in, IBA | located in, IDA (part of cardiac muscle cell; part of heart) PMID:20489164; IEA
- Ehd3: is active in, IBA | located in, IDA (part of cardiac muscle cell; part of heart) PMID:20489164; IEA
- Ehd4: is active in, IBA | located in, IDA (part of cardiac muscle cell; part of heart) PMID:20489164; IEA
- Fbxw7: located in, IDA PMID:20208556
- Fbxw8: located in, ISS (part of cerebellar granule cell); IEA; ISO
- Fer1l6 (fer-1 like family member 6): located in, IDA PMID:30516436; IEA
- Fgfr3: located in, IDA PMID:14699054
- Fignl1: located in, IDA PMID:22110678; IEA
- Flrt1: located in, IDA PMID:20421966; IEA
- Fmr1: located in, IDA PMID:16790844; ISS; IEA; ISO
- Fsd2: located in, ISS; IEA
- Fxr1: located in, IDA PMID:22022532
- Fzd5: located in, IDA PMID:11520064
- Fzd9: located in, IDA PMID:10198163
- Gad1: is active in, IDA PMID:29960053
- Gdpd1: located in, IDA PMID:25528375; IEA
- Gdpd3: located in, IDA PMID:25528375; IEA
- Ggn: located in, IDA PMID:15642376; IEA
- Golga1 (golgin A1): located in, IDA PMID:18827011
- Golga2 (golgin A2): located in, IDA PMID:17046993
- Gsk3b: located in, IDA PMID:20890042
- Gskip: located in, ISS
- Hcrt: is active in, IBA | located in, IDA (part of endocrine cell; part of small intestine epithelium) PMID:11748295
- Hectd3: located in, IDA PMID:18821010; IEA
- Hip1r: located in, IDA PMID:10613908; IEA
- Hps1: is active in, IMP PMID:16249233
- Hsp90aa1: is active in, IBA | located in, IDA (part of hippocampal neuron; part of neuronal cell body) PMID:24286867; ISO; IEA
- Hsp90ab1: is active in, IBA | located in, IDA (part of hippocampal neuron; part of neuronal cell body) PMID:24286867
- Hspa8: located in, IDA PMID:14627652; ISO; IEA
- Htt: located in, IDA PMID:25738228; ISO; IEA
- Ighm: located in, IDA PMID:1373499
- Ighmbp2 (immunoglobulin mu DNA binding protein 2): located in, IDA PMID:19158098
- Inhba: located in, IDA PMID:8133077
- Inhbb: located in, IDA PMID:8133077; ISS; IEA; ISO
- Itgb1: colocalizes with, IDA PMID:12189152 | located in, IEA; ISO
- Kcns1 (K+ voltage-gated channel, subfamily S, 1): located in, IDA PMID:9305895; IEA
- Kcns2: located in, IDA PMID:9305895; IEA
- Kif20b: located in, IDA PMID:23864681
- Lamb1: located in, IDA PMID:15207330
- Lamp1: is active in, ISO PMID:16249233 | located in, IEA; ISO
- Lce1d: located in, ISO PMID:11698679
- Lnpep (leucyl/cystinyl aminopeptidase): located in, IDA PMID:15800058; ISO; IEA
- Mael: located in, IDA (part of spermatocyte) PMID:18694567
- Magee1: located in, IDA PMID:14623885; IEA
- Map1s: located in, IEA; ISO; ISS PMID:15528209
- Mmd2: located in, IEA; ISO PMID:22500632
- Mospd1: located in, IDA PMID:21792907
- Mtdh: located in, IDA PMID:14980505; ISS; IEA; ISO
- Myc: located in, IDA (part of embryonic stem cell) PMID:22328504
- Myo16: is active in, IBA | located in, ISS; ISO
- Myo6 (myosin VI): located in, IDA (part of ear hair cell) PMID:22105175; IEA; ISO; ISO PMID:15657400
- Nanos1 (nanos C2HC-type zinc finger 1): is active in, IBA | located in, ISS; IEA; ISO
- Nanos2: is active in, IBA | located in, IDA PMID:22190708; ISS; IEA; ISO
- Nhlrc1: located in, IDA PMID:17908927
- Nicol1: located in, IDA PMID:38625739; IEA
- Noct: located in, IDA PMID:20498072; IEA
- Nos2: located in, IDA PMID:12960352; ISO
- Nox4: located in, IDA PMID:18431508; ISO; IEA
- Nrbp1: located in, IDA PMID:12176995
- Nxt2: located in, IDA PMID:16790844
- Ofcc1: located in, IDA PMID:19766735
- Optn: located in, IDA PMID:15607428; IEA; ISO
- Pafah1b1: located in, IDA PMID:14578885
- Pde2a (phosphodiesterase 2A, cGMP-stimulated): is active in, IBA | located in, IDA PMID:19632989; ISO
- Per2: located in, IDA PMID:22274616; IEA
- Phex: located in, IDA (part of osteoblast) PMID:11811562
- Picalm (phosphatidylinositol binding clathrin assembly protein): colocalizes with, IDA PMID:18182011
- Pick1: located in, IDA PMID:7844141; IEA; ISO
- Pik3r1: located in, IDA PMID:11038173
- Pikfyve: located in, IDA PMID:19056739
- Plaat3: located in, IDA PMID:18614531; IEA
- Pmp22: located in, IDA PMID:12359155
- Prkaca (protein kinase, cAMP dependent, catalytic, alpha): located in, ISS; ISO; IEA
- Prkce: located in, IDA PMID:17611075; IEA
- Ptk2b: located in, IDA PMID:24841674; IEA; ISO
- Rab10: located in, IDA PMID:27354378; IEA; ISO
- Rab11fip4: located in, IMP PMID:17089410
- Rab24: located in, IDA PMID:26325487; IDA PMID:31496367; IEA
- Rangap1: is active in, IBA | located in, IDA (part of brain) PMID:15923632; IEA; ISO
- Rasgrp3: located in, IDA PMID:15894621
- Rasip1 (Ras interacting protein 1): located in, IEA; ISO PMID:15031288
- Rbm4: located in, IDA PMID:19801630
- Rhbdd2: located in, IDA PMID:23386608
- Ros1: located in, IDA PMID:7970722
- Rps6: located in, IDA PMID:16286931
- Rsbn1: located in, IMP PMID:34185806; IEA
- Sec16a: located in, IDA PMID:27354378; IEA
- Sec23a: located in, IDA PMID:15642376; IEA
- Sec23b: located in, IDA PMID:15642376; IEA
- Sec23ip: located in, IDA (part of spermatocyte) PMID:21640725
- Septin14: located in, IDA PMID:33228246; IEA
- Sez6: located in, IDA (part of amacrine cell; part of retina) PMID:19662096
- Shtn1 (shootin 1): located in, IDA PMID:23864681
- Sirt2: located in, IDA PMID:16933150; IEA
- Slc2a4: is active in, IBA | located in, IDA PMID:10444069; IDA PMID:15800058; IDA PMID:26240143; IDA PMID:26629404; 3 more
- Slc30a7: located in, IDA PMID:17720550
- Slc39a12: located in, IDA PMID:23716681
- Slc39a13: located in, IDA PMID:18985159
- Slirp: is active in, IBA | located in, IDA PMID:23976951
- Snap25: located in, IDA PMID:18827011; IEA
- Snx1: located in, IDA PMID:19549681
- Snx5: located in, ISO | part of, IEA
- Sorl1: located in, ISO PMID:19047013
- Spag9: located in, IDA PMID:19056739; IEA
- Spmip6: is active in, IBA | located in, IDA (part of spermatid; part of testis) PMID:18163442; IEA; ISO
- Src: located in, IDA PMID:17623777; IDA PMID:24841674; IEA; ISO
- Sting1: located in, IDA PMID:19776740; IEA
- Stom: located in, IDA PMID:25262680
- Stx4a: located in, IDA PMID:18827011; IDA PMID:30516436; IEA
- Stx7: located in, IDA PMID:18321981; IDA PMID:19549681; ISO
- Syap1: located in, IDA PMID:27344443; IEA
- Synj1: is active in, IBA | located in, ISS; IEA
- Syp: located in, IDA PMID:17046993
- Syt4: located in, IDA PMID:15197251; IDA (part of neuron) PMID:15197251
- Syt5: located in, IDA PMID:15197251; IDA (part of astrocyte) PMID:15197251
- Tek: located in, IDA PMID:20060382
- Tfrc: located in, IDA PMID:10444069; ISO | part of, IEA
- Th: located in, IDA PMID:30936473; IEA
- Tlk2: is active in, IBA | located in, IDA PMID:10455159; IEA; ISO
- Tmem100: located in, IDA PMID:22783020; IEA; ISO
- Tmem184a (transmembrane protein 184a): located in, ISS; IEA
- Tnik: located in, ISO PMID:19061864
- Tnrc6a: located in, ISS PMID:15494374
- Tppp3: colocalizes with, IEA; ISO
- Traf7: located in, IDA PMID:16162816
- Trappc12: colocalizes with, IEA; ISO
- Trarg1: located in, IDA PMID:26240143; IEA
- Trp53bp2 (transformation related protein 53 binding protein 2): colocalizes with, ISO | is active in, IBA | located in, IEA; ISO
- Tsc1: located in, ISS (part of hippocampal pyramidal neuron); ISO
- Ttbk1: located in, IDA (part of pyramidal neuron; part of temporal cortex) PMID:16923168
- Twf1: located in, IDA PMID:12807912
- Twf2: located in, IDA PMID:12807912; IEA
- Uaca: located in, IDA PMID:15271982
- Ube2i: is active in, IEA; ISO
- Ubr5: located in, ISO PMID:18076571
- Ucma: located in, IDA PMID:19819238
- Uso1: located in, IDA PMID:15800058
- Usp2 (ubiquitin specific peptidase 2): located in, IDA PMID:14686789; IEA; ISO
- Vamp2: located in, IDA PMID:18827011
- Vamp3: located in, IDA PMID:26629404
- Vamp5: located in, IDA (part of cardiac muscle cell) PMID:23180306; IDA PMID:9725904
- Vamp7: located in, IDA PMID:18321981; ISO; IEA
- Vapa: colocalizes with, IEA; ISO
- Vcl: located in, IDA PMID:30516436; IEA
- Vps35: located in, IMP PMID:26203154
- Vps4a (vacuolar protein sorting 4A): located in, IDA PMID:12594041; IEA; ISO
- Vti1a: located in, ISS (part of neuronal cell body; part of hippocampal neuron); ISO
- Vti1b (vesicle transport through interaction with t-SNAREs 1B): located in, IDA PMID:18321981; ISO
- Zdhhc8: located in, ISO PMID:15184899

Genes annotated directly: located in, IEA; ISO (149):
- Galnt6 (polypeptide N-acetylgalactosaminyltransferase 6)
- Sele (selectin, endothelial cell)
- Stk26 (serine/threonine kinase 26)
- Ndrg1 (N-myc downstream regulated gene 1)
- Csf1 (colony stimulating factor 1 (macrophage))
- Rab4a (RAB4A, member RAS oncogene family)
- Cops3 (COP9 signalosome subunit 3)
- Mapk8ip1 (mitogen-activated protein kinase 8 interacting protein 1)
- Usp33 (ubiquitin specific peptidase 33)
- Zfp105 (zinc finger protein 105)
- Tspan1 (tetraspanin 1)
- Gbp3 (guanylate binding protein 3)
- Apba3 (amyloid beta precursor protein binding family A member 3)
- Rasd1 (RAS, dexamethasone-induced 1)
- Ppp1r16b (protein phosphatase 1, regulatory subunit 16B)
- Park7 (Parkinson disease (autosomal recessive, early onset) 7)
- Olfm4 (olfactomedin 4)
- Tnfsf12 (tumor necrosis factor (ligand) superfamily, member 12)
- Galnt3 (polypeptide N-acetylgalactosaminyltransferase 3)
- Amfr (autocrine motility factor receptor)
- Dnajb6 (DnaJ heat shock protein family (Hsp40) member B6)
- Arfgef1 (ARF guanine nucleotide exchange factor 1)
- Rnf41 (ring finger protein 41)
- Gbp5 (guanylate binding protein 5)
- Cep43 (centrosomal protein 43)
- Rab3b (RAB3B, member RAS oncogene family)
- Pink1 (PTEN induced putative kinase 1)
- Anxa4 (annexin A4)
- Nedd4 (neural precursor cell expressed, developmentally down-regulated 4)
- Gbp2 (guanylate binding protein 2)
- Myo1b (myosin IB)
- Flot2 (flotillin 2)
- Aplp1 (amyloid beta precursor like protein 1)
- Bank1 (B cell scaffold protein with ankyrin repeats 1)
- Hfe (homeostatic iron regulator)
- Scel (sciellin)
- Rab3c (RAB3C, member RAS oncogene family)
- Inf2 (inverted formin, FH2 and WH2 domain containing)
- Mcm3 (minichromosome maintenance complex component 3)
- M6pr (mannose-6-phosphate receptor, cation dependent)
- Taf10 (TATA-box binding protein associated factor 10)
- Mlc1 (megalencephalic leukoencephalopathy with subcortical cysts 1 homolog (human))
- Traf6 (TNF receptor-associated factor 6)
- Eif4a2 (eukaryotic translation initiation factor 4A2)
- Sncg (synuclein, gamma)
- Clic1 (chloride intracellular channel 1)
- Itpr1 (inositol 1,4,5-trisphosphate receptor 1)
- Lrat (lecithin-retinol acyltransferase (phosphatidylcholine-retinol-O-acyltransferase))
- Cyb5r4 (cytochrome b5 reductase 4)
- Pdlim4 (PDZ and LIM domain 4)
- Slc11a2 (solute carrier family 11 (proton-coupled divalent metal ion transporters), member 2)
- Stx8 (syntaxin 8)
- Erbb2 (erb-b2 receptor tyrosine kinase 2)
- Nherf1 (NHERF family PDZ scaffold protein 1)
- S100b (S100 protein, beta polypeptide, neural)
- Gsdma2 (gasdermin A2)
- Capn6 (calpain 6)
- Sh3gl2 (SH3-domain GRB2-like 2)
- Vcp (valosin containing protein)
- Septin12 (septin 12)
- Chga (chromogranin A)
- Thbs3 (thrombospondin 3)
- Prdx5 (peroxiredoxin 5)
- Jcad (junctional cadherin 5 associated)
- Lyn (Lyn proto-oncogene, Src family tyrosine kinase)
- Tgfa (transforming growth factor alpha)
- Rab3a (RAB3A, member RAS oncogene family)
- Calcoco2 (calcium binding and coiled-coil domain 2)
- Lmtk2 (lemur tyrosine kinase 2)
- Ptges (prostaglandin E synthase)
- Ywhab (tyrosine 3-monooxygenase/tryptophan 5-monooxygenase activation protein, beta polypeptide)
- Pkn2 (protein kinase N2)
- Vps54 (VPS54 GARP complex subunit)
- Galnt1 (polypeptide N-acetylgalactosaminyltransferase 1)
- Abcd1 (ATP-binding cassette, sub-family D member 1)
- Cdk5r1 (cyclin dependent kinase 5, regulatory subunit 1)
- Patj (PATJ, crumbs cell polarity complex component)
- Ppib (peptidylprolyl isomerase B)
- Vps33a (VPS33A CORVET/HOPS core subunit)
- Stmn2 (stathmin-like 2)
- Sec31a (SEC31 homolog A, COPII coat complex component)
- Enpp3 (ectonucleotide pyrophosphatase/phosphodiesterase 3)
- Ece1 (endothelin converting enzyme 1)
- Ca4 (carbonic anhydrase 4)
- Tmem134 (transmembrane protein 134)
- Mob4 (MOB family member 4, phocein)
- Tyr (tyrosinase)
- Trf (transferrin)
- Rep15 (RAB15 effector protein)
- Ptch1 (patched 1)
- Tmem192 (transmembrane protein 192)
- Septin9 (septin 9)
- Mvp (major vault protein)
- Cideb (cell death-inducing DNA fragmentation factor, alpha subunit-like effector B)
- Sort1 (sortilin 1)
- Aif1 (allograft inflammatory factor 1)
- Wrnip1 (Werner helicase interacting protein 1)
- Avpr2 (arginine vasopressin receptor 2)
- Slc8a3 (solute carrier family 8 (sodium/calcium exchanger), member 3)
- Lgmn (legumain)
- Apc2 (APC regulator of WNT signaling pathway 2)
- Pkhd1 (polycystic kidney and hepatic disease 1)
- Wdr44 (WD repeat domain 44)
- Tnfsf13b (tumor necrosis factor (ligand) superfamily, member 13b)
- Abl1 (Abl proto-oncogene 1, non-receptor tyrosine kinase)
- Abca1 (ATP-binding cassette, sub-family A member 1)
- Acsl3 (acyl-CoA synthetase long-chain family member 3)
- Atn1 (atrophin 1)
- Taok1 (TAO kinase 1)
- Itm2c (integral membrane protein 2C)
- Csnk1d (casein kinase 1, delta)
- Stc2 (stanniocalcin 2)
- Galnt2 (polypeptide N-acetylgalactosaminyltransferase 2)
- Pdcd6 (programmed cell death 6)
- Kirrel1 (kirre like nephrin family adhesion molecule 1)
- Ezr (ezrin)
- Dlg1 (discs large MAGUK scaffold protein 1)
- Slc2a10 (solute carrier family 2 (facilitated glucose transporter), member 10)
- Cldn19 (claudin 19)
- Axin1 (axin 1)
- Laptm5 (lysosomal-associated protein transmembrane 5)
- Hcn4 (hyperpolarization-activated, cyclic nucleotide-gated K+ 4)
- Tlr4 (toll-like receptor 4)
- Bub1b (BUB1B, mitotic checkpoint serine/threonine kinase)
- Msn (moesin)
- Rab40b (Rab40B, member RAS oncogene family)
- Galnt4 (polypeptide N-acetylgalactosaminyltransferase 4)
- Hdac6 (histone deacetylase 6)
- Trappc2 (trafficking protein particle complex 2)
- Pcsk9 (proprotein convertase subtilisin/kexin type 9)
- Cops8 (COP9 signalosome subunit 8)
- Vps53 (VPS53 GARP complex subunit)
- Hmox1 (heme oxygenase 1)
- Ankrd13c (ankyrin repeat domain 13c)
- Plcg2 (phospholipase C, gamma 2)
- Atp9a (ATPase, class II, type 9A)
- Wwc1 (WW, C2 and coiled-coil domain containing 1)
- Snf8 (SNF8, ESCRT-II complex subunit, homolog (S. cerevisiae))
- Spast (spastin)
- Epn3 (epsin 3)
- Map6 (microtubule-associated protein 6)
- Obsl1 (obscurin-like 1)
- Stx16 (syntaxin 16)
- Rab4b (RAB4B, member RAS oncogene family)
- Vps52 (VPS52 GARP complex subunit)
- Vps33b (vacuolar protein sorting 33B)
- Hhatl (hedgehog acyltransferase-like)
- Psmf1 (proteasome (prosome, macropain) inhibitor subunit 1)
- Clic4 (chloride intracellular channel 4)

Genes annotated directly: located in, ISS; IEA; ISO (88):
Aanat, Adcy10, Adgrb1, Aggf1, Alox5, Angel1, Ankrd13a, Ankrd13b, Ankrd13d, Apex1, Apod, Atraid, Atxn10, Azin2, Bcl10, Bud23, Ccdc78, Cd34, Cdk5rap2, Cdkn3, Cib1, Cln5, Clu, Cops5, Ctif,
Cyfip2, Dctn3, Dcun1d3, Eif2ak2, Eif4a1, Eif4e, Epg5, Faf1, Fbxl5, Ggps1, Gnb2, Gper1, Gsdma, Gtpbp4, Hif1an, Hmgb2, Hmgcll1, Hsf1, Hyal2, Inpp5k, Itgb1bp1, Klhl7, Lrpprc, Mad2l1, Mapk8ip3,
Mt3, Myo9b, Myrip, Nell1, Npc1, Ntrk2, Nupr1, Oas2, Opn1sw, Osbp, Pclaf, Pkp1, Pkp4, Plscr1, Prkcg, Prr7, Ptprm, Pum2, Rac3, Rack1, Rad51, Rad51c, Rap1a, Rapgef2, Rd3,
Rtraf, Set, Slc39a9, Slk, Snapin, Stbd1, Tesk1, Tpd52, Tppp, Trmt112, Ubqln1, Xrcc3, Zfyve1

Genes annotated directly: located in, ISO (183):
Abcc5, Adcy3, Add1, Agtr2, Ak1, Akap13, Akap5, Akr1b1, Aldob, Anxa2, Apbb1, Apln, Asgr2, Asic3, Asl, Atp2a2, Atp9b, Aurka, Bag1, Bax, Bcl2, Bicd1, Bspry, Bysl, Cabp1,
Cacna1g, Camk2d, Cask, Ccn2, Ccng1, Cd2ap, Cdc25c, Cdc5l, Cdc5lrt8, Cdc5lrt9, Cdh1, Cdh13, Cdk2ap1, Cdk4, Cdkl5, Cdkn1a, Cnp, Cpd, Cpeb1, Ctla4, Cx3cl1, Cx3cr1, Dab2, Dbn1, Dnajb2,
Dnm2, Dnm3, Dpm2, Eif2ak3, Epha5, Esr1, Esr2, Fas, Fat1, Fgfr1, Flna, Fus, Gabarap, Gad2, Gbp2b, Gbp7, Gc, Ggt1, Gjb2, Gnas, Gria2, Grip1, Grk3, Gsdma3, Gsn,
Hap1, Hmbs, Hnrnpl, Hrnr, Hspa1b, Ica1, Insl3, Itga3, Itpr3, Jag2, Kalrn, Kcna3, Kcnh1, Kcnh2, Kcnma1, Krt9, Lamc2, Lamp2, Lamp3, Lcp1, Limk1, Lims1, Ltbp1, Manf, Map2k2,
Mapre3, Mlf1, Mlph, Mre11a, Myo5b, Ncoa3, Ncor1, Nfatc1, Nme1, Nme2, Nos1, Nppb, Ntm, P2rx4, Pacs1, Pacsin1, Pam, Pclo, Pcsk1, Pde4b, Pex5l, Pla2g4a, Pla2g5, Plscr1l1, Plscr2,
Pparg, Prdx6, Prdx6b, Prkacb, Prkar2a, Prkcz, Procr, Psmc3, Ptges3, Ptn, Rab14, Rab15, Rab2a, Rab34, Rab3ip, Rab40c, Rab5a, Rab8b, Rad50, Rapgef3, Rps6kb1, Ryr1, Scpep1, Septin2, Sgk1,
Slc34a1, Slc5a1, Slc5a3, Snca, Spink5, Spp1, Sprr3, Sptbn2, Srcap, Srd5a1, Stat1, Stmn3, Stx6, Stxbp1, Syne1, Syt11, Taf8, Tg, Tgm2, Tnfrsf1b, Tnks2, Tra2b, Trak1, Tsc2, Vamp8,
Vdr, Vim, Vldlr, Vwf, Whrn, Xiap, Ybx1, Ywhaz

Genes annotated directly: located in, ISO; IEA (59):
- Ache (acetylcholinesterase)
- Actr3 (ARP3 actin-related protein 3)
- Aldh1a2 (aldehyde dehydrogenase family 1, subfamily A2)
- Arhgap1 (Rho GTPase activating protein 1)
- Atcay (ATCAY kinesin light chain interacting caytaxin)
- Atp7a (ATPase, copper transporting, alpha polypeptide)
- Bptf (bromodomain PHD finger transcription factor)
- Btk (Bruton agammaglobulinemia tyrosine kinase)
- Calr (calreticulin)
- Cbl (Cbl proto-oncogene)
- Ccl2 (C-C motif chemokine ligand 2)
- Cdc20 (cell division cycle 20)
- Coro1b (coronin, actin binding protein 1B)
- Crbn (cereblon)
- Cst3 (cystatin C)
- Ctsb (cathepsin B)
- Ctsj (cathepsin J)
- Ddx6 (DEAD-box helicase 6)
- Disc1 (disrupted in schizophrenia 1)
- Dmd (dystrophin, muscular dystrophy)
- Dnm1l (dynamin 1-like)
- Endog (endonuclease G)
- Fasl (Fas ligand)
- Fkbp4 (FK506 binding protein 4)
- Fyn (Fyn proto-oncogene, Src family tyrosine kinase)
- Hdac1 (histone deacetylase 1)
- Heph (hephaestin)
- Igf2r (insulin-like growth factor 2 receptor)
- Itga2 (integrin alpha 2)
- Kcna5 (potassium voltage-gated channel, shaker-related subfamily, member 5)
- Kcnb1 (potassium voltage gated channel, Shab-related subfamily, member 1)
- Maf1 (MAF1 homolog, negative regulator of RNA polymerase III)
- Map1b (microtubule-associated protein 1B)
- Map2k1 (mitogen-activated protein kinase kinase 1)
- Nf2 (neurofibromin 2)
- Nfkbie (nuclear factor of kappa light polypeptide gene enhancer in B cells inhibitor, epsilon)
- Nppa (natriuretic peptide type A)
- Npy (neuropeptide Y)
- Odc1 (ornithine decarboxylase, structural 1)
- Pdcd6ip (programmed cell death 6 interacting protein)
- Pde4a (phosphodiesterase 4A, cAMP specific)
- Ppm1f (protein phosphatase 1F (PP2C domain containing))
- Prex1 (phosphatidylinositol-3,4,5-trisphosphate-dependent Rac exchange factor 1)
- Prkar2b (protein kinase, cAMP dependent regulatory, type II beta)
- Prkd1 (protein kinase D1)
- Prkn (parkin RBR E3 ubiquitin protein ligase)
- Ptger2 (prostaglandin E receptor 2 (subtype EP2))
- Rab38 (RAB38, member RAS oncogene family)
- Rapgef1 (Rap guanine nucleotide exchange factor (GEF) 1)
- Rara (retinoic acid receptor, alpha)
- Reg1 (regenerating islet-derived 1)
- Serpinf1 (serine (or cysteine) peptidase inhibitor, clade F, member 1)
- Slc9a1 (solute carrier family 9 (sodium/hydrogen exchanger), member 1)
- St8sia2 (ST8 alpha-N-acetyl-neuraminide alpha-2,8-sialyltransferase 2)
- Tollip (toll interacting protein)
- Trpc7 (transient receptor potential cation channel, subfamily C, member 7)
- Upf2 (UPF2 regulator of nonsense transcripts homolog (yeast))
- Vps50 (VPS50 EARP/GARPII complex subunit)
- Xpc (xeroderma pigmentosum, complementation group C)

Genes annotated directly: located in, IEA (137):
- Cabp7 (calcium binding protein 7)
- Rnf128 (ring finger protein 128)
- Plce1 (phospholipase C, epsilon 1)
- Arf5 (ARF GTPase 5)
- Cabp2 (calcium binding protein 2)
- Xkr8 (XK related 8)
- Upf1 (UPF1 RNA helicase and ATPase)
- Ldb3 (LIM domain binding 3)
- Zdhhc19 (zinc finger, DHHC domain containing 19)
- Sync (syncoilin)
- Irag1 (inositol 1,4,5-triphosphate receptor associated 1)
- Tsnaxip1 (translin-associated factor X (Tsnax) interacting protein 1)
- Klhl20 (kelch-like 20)
- Neurl1a (neuralized E3 ubiquitin protein ligase 1A)
- Mrfap1 (Morf4 family associated protein 1)
- Slc2a12 (solute carrier family 2 (facilitated glucose transporter), member 12)
- Ccar1 (cell division cycle and apoptosis regulator 1)
- Dnaja1 (DnaJ heat shock protein family (Hsp40) member A1)
- Ckap4 (cytoskeleton-associated protein 4)
- Emp2 (epithelial membrane protein 2)
- Rab1b (RAB1B, member RAS oncogene family)
- Naa15 (N(alpha)-acetyltransferase 15, NatA auxiliary subunit)
- Bcl3 (B cell leukemia/lymphoma 3)
- Malt1 (MALT1 paracaspase)
- Ncs1 (neuronal calcium sensor 1)
- Apba1 (amyloid beta precursor protein binding family A member 1)
- Sorbs2 (sorbin and SH3 domain containing 2)
- Ythdc2 (YTH domain containing 2)
- Unc45b (unc-45 myosin chaperone B)
- Stk33 (serine/threonine kinase 33)
- Foxr1 (forkhead box R1)
- Exoc3 (exocyst complex component 3)
- Limk2 (LIM domain kinase 2)
- Bnip2 (BCL2/adenovirus E1B interacting protein 2)
- Mobp (myelin-associated oligodendrocytic basic protein)
- Ubqln4 (ubiquilin 4)
- Eif4h (eukaryotic translation initiation factor 4H)
- Rab29 (RAB29, member RAS oncogene family)
- Serbp1 (serpine1 mRNA binding protein 1)
- Gak (cyclin G associated kinase)
- Usp29 (ubiquitin specific peptidase 29)
- Nmral1 (NmrA-like family domain containing 1)
- Trim37 (tripartite motif-containing 37)
- Aatk (apoptosis-associated tyrosine kinase)
- Mgat1 (mannoside acetylglucosaminyltransferase 1)
- Kif1a (kinesin family member 1A)
- Ccnf (cyclin F)
- Bri3 (brain protein I3)
- Sh3rf1 (SH3 domain containing ring finger 1)
- Trim68 (tripartite motif-containing 68)
- Stk16 (serine/threonine kinase 16)
- Scn5a (sodium channel, voltage-gated, type V, alpha)
- Ifitm3 (interferon induced transmembrane protein 3)
- Pld1 (phospholipase D1)
- Invs (inversin)
- Brsk2 (BR serine/threonine kinase 2)
- Selenom (selenoprotein M)
- Unc45a (unc-45 myosin chaperone A)
- Sack1e (scaffolding CK1 anchoring protein E)
- Map3k4 (mitogen-activated protein kinase kinase kinase 4)
- Prkra (protein kinase, interferon inducible double stranded RNA dependent activator)
- Prkcd (protein kinase C, delta)
- Ptk2 (PTK2 protein tyrosine kinase 2)
- Fam168b (family with sequence similarity 168, member B)
- Zpr1 (ZPR1 zinc finger)
- Ptgds (prostaglandin D2 synthase (brain))
- Map7 (microtubule-associated protein 7)
- Arf3 (ARF GTPase 3)
- Pstpip1 (proline-serine-threonine phosphatase-interacting protein 1)
- Serhl (serine hydrolase-like)
- Rhpn2 (rhophilin, Rho GTPase binding protein 2)
- Cts7 (cathepsin 7)
- Sipa1 (signal-induced proliferation associated gene 1)
- Tarbp2 (TARBP2, RISC loading complex RNA binding subunit)
- Synj2bp (synaptojanin 2 binding protein)
- Exoc1 (exocyst complex component 1)
- Sbf2 (SET binding factor 2)
- Ndor1 (NADPH dependent diflavin oxidoreductase 1)
- Exoc8 (exocyst complex component 8)
- Plcz1 (phospholipase C, zeta 1)
- Cyld (CYLD lysine 63 deubiquitinase)
- Trpc4ap (transient receptor potential cation channel, subfamily C, member 4 associated protein)
- Pkn3 (protein kinase N3)
- Zftraf1 (zinc finger TRAF type containing 1)
- Kif5a (kinesin family member 5A)
- Arhgap10 (Rho GTPase activating protein 10)
- Arfgef2 (ARF guanine nucleotide exchange factor 2)
- Lpxn (leupaxin)
- Meis2 (Meis homeobox 2)
- Aifm1 (apoptosis-inducing factor, mitochondrion-associated 1)
- Zdhhc20 (zinc finger, DHHC domain containing 20)
- Traip (TRAF-interacting protein)
- Ptov1 (prostate tumor over expressed gene 1)
- Dock6 (dedicator of cytokinesis 6)
- Clint1 (clathrin interactor 1)
- Mtmr9 (myotubularin related protein 9)
- Traf4 (TNF receptor associated factor 4)
- Cpeb4 (cytoplasmic polyadenylation element binding protein 4)
- Heatr5b (HEAT repeat containing 5B)
- Caln1 (calneuron 1)
- Tsnax (translin-associated factor X)
- Eml1 (echinoderm microtubule associated protein like 1)
- Cep250 (centrosomal protein 250)
- Pak2 (p21 (RAC1) activated kinase 2)
- Fmn2 (formin 2)
- Trappc2l (trafficking protein particle complex 2L)
- Igf2bp1 (insulin-like growth factor 2 mRNA binding protein 1)
- Pdcl3 (phosducin-like 3)
- Exoc6 (exocyst complex component 6)
- Gbp4 (guanylate binding protein 4)
- Sbf1 (SET binding factor 1)
- Relt (RELT tumor necrosis factor receptor)
- Def6 (differentially expressed in FDCP 6)
- Plvap (plasmalemma vesicle associated protein)
- Mob2 (MOB kinase activator 2)
- Tamalin (trafficking regulator and scaffold protein tamalin)
- Snap47 (synaptosomal-associated protein, 47)
- Plekhg5 (pleckstrin homology and RhoGEF domain containing G5)
- Pde9a (phosphodiesterase 9A)
- Synrg (synergin, gamma)
- Rangrf (RAN guanine nucleotide release factor)
- Mtmr2 (myotubularin related protein 2)
- Usp20 (ubiquitin specific peptidase 20)
- Aftph (aftiphilin)
- Nat8f3 (N-acetyltransferase 8 (GCN5-related) family member 3)
- Cdk7 (cyclin dependent kinase 7)
- Casc3 (exon junction complex subunit)
- Cdk19 (cyclin dependent kinase 19)
- Krt18 (keratin 18)
- Ndrg2 (N-myc downstream regulated gene 2)
- Kat5 (K(lysine) acetyltransferase 5)
- Srfbp1 (serum response factor binding protein 1)
- Spire1 (spire type actin nucleation factor 1)
- Eif3g (eukaryotic translation initiation factor 3, subunit G)
- Mapkap1 (mitogen-activated protein kinase associated protein 1)
- Mogat2 (monoacylglycerol O-acyltransferase 2)
- Mtpn (myotrophin)

Genes annotated directly: located in, ISS; ISO (14):
Tpd52l2 Prkca Nlrc3 Dync1i1 Mex3d Dicer1 Kif5b Tpd52l1 Slc17a3 Ptpn22 Hspa1a Magi2 Ccr2 Lmna

Genes annotated directly: is active in, IBA | located in, IEA; ISO (8):
Cherp, Hsp90b1, Mtmr14, Rasef, Rnf207, S100a14, S100a4, S100a6

Genes annotated directly: is active in, IBA | located in, ISO (7):
Ppp1r13b, Ndfip1, S100a13, Plec, Ndfip2, Spata32, Nanos3

Genes annotated directly: is active in, IBA (4):
- Dazap1 (DAZ associated protein 1)
- S100a16 (S100 calcium binding protein A16)
- S100a7l2 (S100 calcium binding protein A7 like 2)
- Synj2 (synaptojanin 2)

Complexes and other annotated entities (1):
- Dcps decapping scavenger complex: located in, IPI PMID:16001405

Further genes annotated to more specific terms (55):
Acadm, Actl7a, Actl9, Actrt1, Actrt2, Actrt3, Adam10, Afg3l2, Akt1, Bcap31, Capn2, Capza3, Capzb, Ccdc66, Ccin, Clpx, Cptp, Creb3l2, Csnk2b, Cyb5r3, Cyba, Cybb, Cylc1, Cylc2, Cypt1,
Dbi, Dctn1, Dync2li1, Eml4, Fabp9, Fndc8, Gdpd5, Gsto2, H2bl1, Ift43, Kcnd2, Kcnd3, Mns1, Ndufs4, Osbp2, Osbpl1a, Osbpl2, Osbpl3, Osbpl6, Osbpl7, Psma6, Psmd10, Ranbp2, Rap1gap2, Rbm5,
Syt6, Trim13, Ttc8, Vps37a, Wbp2nl

Identifier: GO:0048471
Parent terms: is a cellular anatomical structure; part of cytoplasm
Child terms with annotated genes: perinuclear theca (39); perinuclear endoplasmic reticulum (28); cytoplasmic periphery of the nuclear pore complex (2)
